# GOBP_CELL_SURFACE_RECEPTOR_SIGNALING_PATHWAY_VIA_STAT

Organism: Homo sapiens
Source: MSigDB 2026.2.Hs, GO biological process

cell surface receptor signaling pathway via STAT

Members (172):
ADIPOR1, ARL2BP, BCL3, CALM1, CAMK2A, CAV1, CCL2, CCL5, CCR2, CD40, CISH, CLCF1, CLEC12B, CNOT7, CNTF, CPAP, CRLF1, CRLF2, CRLF3, CSF1R, CSF2, CSF2RA, CSF2RB, CSH1, CSH2,
CSHL1, CTF1, CTR9, CYP1B1, DOT1L, EBI3, EGF, EP300, EPHB2, EPO, ERBB4, ERCC6, F2, F2R, FER, FGFR3, FLT3, GADD45A, GBP7, GH1, GH2, GHR, HES1, HES5, HGS,
HMGA2, IFNA2, IFNAR1, IFNAR2, IFNB1, IFNG, IFNL1, IFNL2, IFNL3, IFNL4, IGF1, IL10, IL10RA, IL10RB, IL12A, IL12B, IL12RB1, IL12RB2, IL13, IL13RA1, IL15, IL15RA, IL18, IL2, IL20,
IL20RA, IL21, IL21R, IL23A, IL23R, IL26, IL27, IL27RA, IL2RA, IL2RB, IL2RG, IL3, IL31RA, IL4, IL4R, IL5, IL5RA, IL6, IL6R, IL6ST, IL7, IL7R, JAK1, JAK2, JAK3,
KIT, LEP, LEPR, LEPROT, LIF, MGAT5, MIR125A, MIR125B1, MIR146A, MIR149, MIR221, MIR340, MIR519A1, MIR874, MIR9-1, MIR99A, MIRLET7C, MIRLET7E, MST1, MST1L, NF2, NLK, NMI, NOTCH1, NRTN,
OCIAD1, OCIAD2, OSM, PARP14, PARP9, PIAS1, PIAS2, PIAS3, PIAS4, PIBF1, PIGU, PKD1, PKD2, PPARG, PRL, PRLR, PTK2B, PTK6, PTPN2, PTPRC, PTPRT, RAC1, SH2B3, SOCS1, SOCS2,
SOCS3, SOCS5, SOCS6, STAMBP, STAT1, STAT2, STAT3, STAT4, STAT5A, STAT5B, STAT6, TGFB1, THPO, TNF, TNFRSF18, TNFRSF1A, TNFSF18, TSLP, TYK2, USP1, VHL, WDR48

Exact source: GO:0097696
